Gene list: 59M
Species: Homo sapiens
Database: Enrichr library DepMap CRISPR GeneDependency CellLines 2023
Set type: genes whose CRISPR knockout reduces the fitness of a cancer cell line
Resource: https://depmap.org/

Genes (278):
GOLGA6L6 PNISR EDC4 ALDH18A1 ZNF417 ERCC6L DPH1 ACSL3 UTP14A PNKP CAND1 MRE11 PRSS50 PGPEP1 PARN C9orf78 KRTAP17-1 OR4C46 LRRC37A2 MED7 SRRD POLQ VCL RHOA SLC31A1
FAM89B GPX2 POLR2M XRCC2 USE1 NSMCE2 RAB6A CMC1 EIF5B FBLIM1 CIMAP3 THAP5 RGPD4 RPRD1B ENO1 RAB7A TAF1D EIPR1 FOSL1 OR4N2 PSTK RCN1 APH1A OR13D1 GMNN
MBTPS2 ZNF579 PRRC2A AQP12B CA5A INTS14 POTEC GON4L UBA5 GOLGA8R VEZT ZNHIT1 RBM10 KDSR PRDM10 RPIA H3-4 CENPP H2AC7 BRCA2 TEKT4 TRAPPC2L TOR2A TLN1 ALG8
AMY2A RNF168 USP1 FGFR1 KIF2C DPM3 TCERG1 DNAAF5 SLX9 CBLL1 RAB18 STT3A YJEFN3 YIPF3 HAPSTR1 BRAT1 SLC26A11 NACA2 C1D SREK1 RNF25 AIFM1 EIF2AK4 PTK2 EAF1
TIAL1 BAP1 MIMS1 NCOA4 WDR86 AHCYL1 SPCS1 RIPK3 DNAJC19 SLC25A38 LRRC37A3 TIPARP EFR3A RFC1 WDR48 PALB2 SLC25A5 ISYNA1 KIF14 PARP1 TSLIG3B RANBP1 HNRNPA3 MEAF6 KRT33A
ABHD17A VPS52 CWC25 HMGN1 RAD51B H2BC3 HSD17B12 MIIP PHF8 NAA35 IFNLR1 DDX1 NUTM2A HNRNPA1L2 VMA21 HAPLN2 SLC35B2 INTS15 NDST2 MT1G GOLGA6D ZNF236 CEP131 FAM91A1 BTAF1
RNF40 POLR1G LCE1B FERMT2 OR4D9 SYT5 ITGAV SSBP3 CTDNEP1 UCHL5 PI4KB PCNP G6PD RGP1 RBSN ATXN10 KATNB1 DDA1 CS KIF18B TRAF2 UBB ESRRA MT2A TIMM8A
REV3L ELAVL1 OR7G2 SPATA31A7 CACNB3 TKT VPS16 CBFB EIF5AL1 H3-3B VPS54 IMPDH1 MOGS HOXC9 SOWAHC GZMH CTAGE9 PRKCSH C19orf25 SETD2 ADRM1 TPRKB DPH6 UBE2S SWI5
VPS4A ITGB1 ARPP19 C18ORF21 MXRA7 ARHGAP11A COG2 GOLGA8N PDCD5 CNOT11 CCS COXFA4 VPS45 SLC4A7 ASNS CCDC142 UFM1 APEX2 GATAD2A ZNF468 ILK MZT2A NFRKB BRAP NACC1
OST4 CRYGD LENG1 TENT4B ZBTB9 MCMBP GPI MLX AQP7 CCND3 RNASEH2C ORC3 NME2 TMEM242 KIAA1143 NDUFA13 LRRC59 VCF2 TAF13 UFC1 XYLT2 TAPT1 GCN1 MAPRE1 SUMO1
SPTSSA ZNF593 SPATA31A3 ADAT3 CHTF8 MCCD1 LMNA ARMC6 NSMCE4A PEF1 KDM8 C11orf68 NR2C2AP EPS8L3 LAGE3 DHX35 PXN KIFC1 RABL2A TEPSIN SLC33A1 EXTL2 DROSHA RTRAF LIG1
GANAB ELMO2 SOCS3
